Organism: Homo sapiens
Source: Human Phenotype Ontology gene annotations

Genes with this phenotype in their diseases (2):
- CHCHD10 (coiled-coil-helix-coiled-coil-helix domain containing 10): Lower motor neuron syndrome with late-adult onset (ORPHA:276435, occasional)
- FLVCR1 (FLVCR choline and heme transporter 1): Posterior column ataxia-retinitis pigmentosa syndrome (ORPHA:88628, occasional)

Genes in whose patients this phenotype was looked for and not seen (1):
- BAG3 : autosomal dominant distal hereditary motor neuronopathy 15 (OMIM:621094, 0/7)

Further genes annotated to more specific terms (28):
- PMP22 (peripheral myelin protein 22)
- SCN9A (sodium voltage-gated channel alpha subunit 9)
- HPDL (4-hydroxyphenylpyruvate dioxygenase like)
- YME1L1 (YME1 like 1 ATPase)
- MTRFR (mitochondrial translation release factor in rescue)
- POLG (DNA polymerase gamma, catalytic subunit)
- NGLY1 (N-glycanase 1)
- DNAJC3 (DnaJ heat shock protein family (Hsp40) member C3)
- LIG3 (DNA ligase 3)
- GDAP1 (ganglioside induced differentiation associated protein 1)
- MFN2 (mitofusin 2)
- BAG3 (BAG cochaperone 3)
- FXN (frataxin)
- SLC12A6 (solute carrier family 12 member 6)
- RETREG1 (reticulophagy regulator 1)
- SACS (sacsin molecular chaperone)
- PRX (periaxin)
- PTRH2 (peptidyl-tRNA hydrolase 2)
- WNK1 (WNK lysine deficient protein kinase 1)
- SPTLC1 (serine palmitoyltransferase long chain base subunit 1)
- NOTCH2NLC (notch 2 N-terminal like C)
- TYMP (thymidine phosphorylase)
- KIF1A (kinesin family member 1A)
- EGR2 (early growth response 2)
- RRM2B (ribonucleotide reductase regulatory TP53 inducible subunit M2B)
- ATXN1 (ataxin 1)
- MPZ (myelin protein zero)
- YARS1 (tyrosyl-tRNA synthetase 1)

Phenotype: Abnormal sensory nerve conduction velocity
Identifier: HP:0040132
Parent terms: is a Abnormal nerve conduction velocity
Child terms with annotated genes: Decreased sensory nerve conduction velocity (29)
